kidney morphogenesis
Sus scrofa, Gene Ontology annotations

Morphogenesis of a kidney. A kidney is an organ that filters the blood and excretes the end products of body metabolism in the form of urine.

Identifier: GO:0060993
Parent terms: is a animal organ morphogenesis; part of kidney development
Child terms with annotated genes: metanephros morphogenesis (15); regulation of kidney size (2); nephron morphogenesis (27)
Aspect: biological process
Evidence codes: IEA electronic annotation

Genes annotated directly (3):
- LOC106504268 (protein kinase cAMP-dependent X-linked catalytic subunit): involved in, IEA
- NPHP3 (nephrocystin 3): involved in, IEA
- SOX4 (SRY-box transcription factor 4): involved in, IEA

Further genes annotated to more specific terms (29):
- SOX9 (SRY-box transcription factor 9)
- TMEM59L (transmembrane protein 59 like)
- GATA3 (GATA binding protein 3)
- SIX2 (SIX homeobox 2)
- TCF21 (transcription factor 21)
- HS3ST3A1 (heparan sulfate-glucosamine 3-sulfotransferase 3A1)
- SALL1 (spalt like transcription factor 1)
- HES1 (hes family bHLH transcription factor 1)
- LHX1 (LIM homeobox 1)
- FGF1 (fibroblast growth factor 1)
- SMO (smoothened, frizzled class receptor)
- FOXJ1 (forkhead box J1)
- WNK4 (WNK lysine deficient protein kinase 4)
- IRX3 (iroquois homeobox 3)
- OSR1 (odd-skipped related transcription factor 1)
- HES5 (hes family bHLH transcription factor 5)
- LGR4 (leucine rich repeat containing G protein-coupled receptor 4)
- WT1 (WT1 transcription factor)
- FOXD1 (forkhead box D1)
- WNT11 (Wnt family member 11)
- HS3ST3B1 (heparan sulfate-glucosamine 3-sulfotransferase 3B1)
- GDNF (glial cell derived neurotrophic factor)
- LRRK2 (leucine rich repeat kinase 2)
- PKD1 (polycystin 1, transient receptor potential channel interacting)
- GREM1 (gremlin 1, DAN family BMP antagonist)
- PAX2 (paired box 2)
- KIF26B (kinesin family member 26B)
- IRX2 (iroquois homeobox 2)
- IRX1 (iroquois homeobox 1)
